# IQSEC1

Organism: Homo sapiens
Source: Harmonizome dataset Pathway Commons Protein-Protein Interactions
Set type: interacting protein
Association: protein-protein associations from low-throughput or high-throughput protein-protein interaction data
Measurement: association by data aggregation

IQ motif and Sec7 domain 1.  (NCBI Entrez Gene Database, 9922)

Genes (523):
ABLIM3, ACTA2, ACTB, ACTBL2, ADD3, AGO1, AGO2, AGO3, AHCY, AHNAK, AHSA1, AIFM1, AIP, ALB, ALDH1B1, ALDH3A2, ALG3, AMPD1, ANAPC1, APOBEC3B, APOE, ARAF, ARF6, ARHGEF6, ARHGEF7,
ATG3, ATG4A, ATG4B, ATG7, ATP1A1, ATP5F1A, ATP5F1B, BAG3, BAG4, BCLAF1, BEND5, BUB3, BUD13, C18orf32, C1QBP, CAD, CAMK2G, CAPZB, CARM1, CCDC47, CCT2, CCT3, CCT4, CCT5, CCT6A,
CCT7, CCT8, CDC37, CFL1, CHTOP, CILK1, CIZ1, CKB, CLINT1, CLTC, CLTCL1, COPB1, COQ8A, CORO1C, COXFA4, CPAP, CPSF6, CSNK2A1, CSNK2A2, CSTA, CSTB, CTNNA1, CTNNB1, CTNND1, CTPS1,
CTTN, CUL9, CYP2C8, DAP3, DARS1, DAZAP1, DDX1, DDX17, DDX20, DDX21, DDX3X, DDX41, DDX5, DDX51, DENND3, DGAT2L7P, DHX15, DHX8, DHX9, DKC1, DLAT, DLD, DNAJA1, DNAJA2, DNAJC10,
DNAJC7, DOCK7, DOK1, DSG1, DSP, DTX3L, DYNC1H1, DYNC1LI1, DYRK1B, EEF1A1, EEF1A2, EEF1B2, EEF1D, EEF1G, EEF2, EFTUD2, EIF5A, EIF5A2, ELAVL1, ENO1, ENO2, EPRS1, ERH, EWSR1, EXOSC2,
EXOSC9, F8, FAM91A1, FASN, FASTKD5, FIP1L1, FLG, FLG2, FLNB, FLNC, FOXK1, FOXK2, FUS, FYCO1, GABARAP, GABARAPL2, GAPDH, GART, GFAP, GFPT1, GGH, GLO1, GMDS, GMPS, GNAQ,
GPI, GRB2, GRWD1, GSTP1, GTF3C2, H1-2, H2BC21, HACD3, HACE1, HADHA, HADHB, HERC2, HNRNPA0, HNRNPA1, HNRNPA2B1, HNRNPA3, HNRNPAB, HNRNPC, HNRNPCL1, HNRNPD, HNRNPDL, HNRNPF, HNRNPH1, HNRNPH2, HNRNPH3,
HNRNPK, HNRNPL, HNRNPM, HNRNPR, HNRNPU, HNRNPUL1, HNRNPUL2, HSD17B10, HSP90AA1, HSP90AB1, HSP90AB2P, HSPA1B, HSPA1L, HSPA4, HSPA4L, HSPA5, HSPA6, HSPA7, HSPA8, HSPA9, HSPB1, HSPD1, HSPH1, HUWE1, IARS1,
IGF2BP1, ILF2, ILF3, IQCB1, IQGAP2, IRAK1, IRAK2, IRF7, IRS4, JCAD, JUP, KCNH2, KEAP1, KHDRBS1, KHSRP, KLHL12, KPNA2, KRT1, KRT10, KRT13, KRT14, KRT16, KRT2, KRT24, KRT27,
KRT5, KRT71, KRT75, KRT76, KRT77, KRT78, KRT9, KYAT3, LAD1, LARP7, LGALS3BP, LIMA1, LMNA, LMNB1, LMNB2, LRRC47, LSR, LTN1, LTV1, LUC7L2, LYN, LZTS2, MAGED1, MAP1A, MAP1B,
MAP1LC3A, MAP1LC3B, MAP1S, MAP4, MAP7D1, MARS1, MARVELD2, MAT2A, MATR3, MCCC2, MCM2, MCM3, MCM4, MCM6, MCM7, MDH2, MIF, MIOS, MMP2, MOV10, MRPS11, MRPS14, MRPS22, MSH6, MTAP,
MTHFD1, MTHFD1L, MYCBP2, MYO1B, MYO1C, NAP1L1, NCOA5, NEK1, NFKB1, NIPSNAP1, NIPSNAP2, NME1, NONO, NOP2, NOP56, NPM1, NSMAF, NUCLEOLIN, NUDT1, NUDT21, NUP210, NUP214, NUP88, OAT, P4HA1,
PABPC1, PAICS, PALD1, PCMT1, PCNA, PDCD6, PDCD6IP, PDHB, PDIA6, PDXK, PEF1, PFN1, PHB1, PHB2, PHGDH, PIP5K1A, PIP5K1B, PIP5K1C, PITPNA, PJA1, PKM, PKP2, PKP3, PLEC, PLOD1,
PLOD3, POFUT2, PPA1, PPAN, PPIA, PPP1CC, PPP1R12A, PPP2R1A, PPP3CB, PRDX1, PRDX2, PRDX3, PRDX6, PRKAR2A, PRKCD, PRKCI, PRKDC, PRPF3, PRPF38B, PRPF39, PRPF6, PRPF8, PSMB5, PTBP1, PURA,
RANBP2, RASSF1, RASSF5, RBBP6, RBM12B, RBM14, RBM15, RBM15B, RBM22, RBM3, RBM39, RBMX, RBMXL2, RCBTB1, RCC2, RGS7, RHOT1, RNF2, RNPS1, RPL11, RPL12, RPL13, RPL14, RPL18, RPL18A,
RPL21, RPL22, RPL23A, RPL3, RPL31, RPL38, RPL4, RPL5, RPL6, RPL8, RPLP0, RPLP1, RPLP2, RPS13, RPS14, RPS16, RPS17, RPS2, RPS20, RPS3, RPS4X, RPS8, RPS9, RPTN, RRP1,
RSRC2, RTCB, RUVBL1, RUVBL2, S100A9, SAFB, SAFB2, SAMHD1, SDAD1, SDHA, SEC23A, SEC24B, SEC24C, SEC61A1, SERBP1, SESTD1, SET, SF3A1, SF3B3, SFPQ, SHMT1, SIPA1L1, SLC16A1, SLC25A13, SLC25A3,
SLC25A5, SLC25A6, SMARCC2, SNRNP200, SNRPB, SNRPC, SNRPD1, SNRPD3, SNRPE, SNRPG, SNTB2, SNW1, SPTAN1, SPTBN1, SQSTM1, SRP9, SRPX, SRRM2, SRRT, SRSF1, SRSF10, SRSF2, SRSF3, SRSF4, SRSF7,
SRSF9, SSB, SSBP1, SSR4, ST6GAL2, STK3, STK4, STRBP, STT3A, STT3B, SYNCRIP, TAF15, TARDBP, TCP1, TECR, TFG, TGM3, THOC6, THRAP3, TIA1, TIAL1, TIMM50, TLK2, TMEM160, TNRC6B,
TOMM70, TPR, TRA2A, TRAF6, TRAP1, TRIM21, TRIM28, TRIM32, TRIM41, TRMT2A, TRMT61B, TTC7A, TTN, TUBA1C, TUBA3C, TUBA4A, TUBB, TUBB1, TUBB2A, TUBB4B, TUFM, TXN, U2AF2, UBA52, UBE2L3,
USP39, UTP18, VIM, WDR43, WDR48, WWOX, XPNPEP3, XRCC5, XRCC6, XRN2, YAE1, YBX3, YLPM1, YTHDC2, YTHDF1, ZC3H12A, ZC3H12C, ZC3H18, ZCCHC8, ZNF185, ZNF207, ZNF326, ZNF638

Link: http://www.ncbi.nlm.nih.gov/gene/9922
